Compound: 4-TERT-BUTYLCATECHOL
Species: Homo sapiens
Database: DGIdb

Targets (9):
- ALDH1A1 (aldehyde dehydrogenase 1 family member A1): DTC
- ALOX15 (arachidonate 15-lipoxygenase): DTC
- ALOX15B (arachidonate 15-lipoxygenase type B): DTC
- HPGD (15-hydroxyprostaglandin dehydrogenase): DTC
- HSD17B10 (hydroxysteroid 17-beta dehydrogenase 10): DTC
- KDM4A (lysine demethylase 4A): DTC
- NFE2L2 (NFE2 like bZIP transcription factor 2): DTC
- PPARD (peroxisome proliferator activated receptor delta): DTC
- RORC (RAR related orphan receptor C): DTC
